# t-cell acute lymphoblastic leukemia cell

Organism: Homo sapiens
Source: Harmonizome dataset TISSUES Text-mining Tissue Protein Expression Evidence Scores
Set type: tissue
Association: protein-tissue associations from automated text-mining of biomedical literature
Measurement: association by text-mining

A type of acute lymphoblastic leukaemia, ALL, a cancer of the lymphocyte-forming cells called lymphoblasts. (BRENDA Tissue and Enzyme Source Ontology, BTO_0001106)

Genes (231):
NOTCH1 TAL1 NUP214 LMO1 LYL1 CD7 TLX1 TG FBXW7 MAML1 NOTCH3 NOTCH4 MTOR NKX2-5 BCL11B AKT1 STIL IL7 PTEN TAL2 TLX3 FPGS TRIB2 ABL1 TP53
NKX3-1 CHST14 BCL2L1 PHF6 PMAIP1 GIMAP5 TCF3 IQGAP3 MTAP BRAF CCL25 TRAC HES4 CASP8 THAP1 TSPAN7 RET IL2 NUP155 SMC4 GATA3 CTPS2 TCF12 TRMU SPRY3
CDKN1B NMI PNP CDK6 PHF8 MLLT10 CCAR1 ANXA5 TNFSF10 FADD RUNX1 HRAS NUBPL NRAS SRRM2 NR3C1 HEMGN IL2RG SSBP2 HRK CDKN2D DHFR HDAC1 PTCH1 SMARCD3
TYMS BAX TMEM132D AVEN MAD2L1P1 SEZ6L2 GLIS2 KRAS CD34 AK3 MNX1 MAP3K20 BCL2L10 MERTK RBPJ TARP KLRF1 PSME1 IL2RA PIK3CA MAD2L1 RPS6KB1 BCL2L11 RHOU KDM1A
MYB SOS2 EP300 CDKN1A GRIN3B DOT1L CDK4 JUN RAG2 CDKN2A AKAP9 CD96 CASP3 NOTCH2NLA HDAC2 NOTCH2 CCND1 CD5 PFKFB1 CASP9 TCL1A ERC1 ABCB1 FAF1 SEL1L
RASSF5 CD38 CCND3 SRSF5 SLC5A5 JAK3 IL2RB HOXA10 FASLG NRCAM SPEN CHL1 LMO2 HEY1 LCK PFKFB2 RBM15 CILK1 SIGLEC9 PIM1 EEF1A1P6 MIR17 GFI1B DTX1 GDI2
ASRGL1 CD4 PRDX1 HES2 CD33 C1QBP CTPS1 MAP4K1 SPRY4 DLL4 SLC5A8 TSPAN1 RCOR1 HES5 PHB1 RPL22 TYK2 MAPK8 POLB TSPAN8 TRAF4 CD19 RAG1 ABCG2 TET1
MET CITED1 ICAM1 NT5C2 MEF2C DCTD EEF1A1 LDHB GRM8 NAPSA NKX2-1 HDAC9 PHB2 AIP MYC SIX6 HDAC8 MUC1 BHLHE40 PTPN2 EIF2AK4 BIK CTCFL NFKB2 STAT1
PLAG1 NCR1 PAX8 BCL2 MSX2 SET TLE1 BIRC5 CREBBP PPP1R15A TNFRSF10A CDH1 NR4A3 VAV1 XIAP PI3 SPIB NIT1 RAP1B APAF1 RAD21 SUOX ID1 RASGRP1 PIM2
DNAJC5 MAP3K11 ABCC1 SLC29A2 TNFRSF25 C19orf48P
